Organism: Homo sapiens
Source: Rat Genome Database disease ontology annotations
Evidence codes: ISO sequence orthology

Genes annotated directly (1):
- CALCA (calcitonin related polypeptide alpha): ISO PMID:15928032

Disease: Progressive Renal Failure with Hypertension
Identifier: DOID:9000070
Synonyms: AORF; Nephritis, Familial, without Deafness or Ocular Defect; Nephropathy, Familial; Renal Failure, Adult-Onset; RFH1
Parent terms: is a Hypertensive Nephropathy
